# Lymphoma_burkitts(Raji)

Organism: Homo sapiens
Source: Harmonizome dataset BioGPS Human Cell Type and Tissue Gene Expression Profiles
Set type: cell type or tissue
Association: gene-cell type or tissue associations by differential expression of gene across cell types and tissues
Measurement: gene expression by microarray

High expression (1642):
TIMM44, SLC17A9, TTC23, DNPH1, ELP6, NLE1, H1-1, ENTR1, NFKBIE, RHBDD3, SCO1, PMAIP1, HLA-DOA, RELB, RHBDL1, PTDSS2, NFKB2, P2RX5, KCNN3, FCHO1, PFKL, HM13, IL21R, SIT1, POLD4,
DUSP22, NEK6, RAB39B, LSS, NOC2L, LPAR2, NPAS1, CCDC28B, BCAS4, GUCA2B, OR5I1, MAP4K1, CD22, NBEAL2, NCR2, RAD52, INTS1, CLEC16A, ATG4B, ALOX12P2, SKIC2, PKN1, BCHE, PNKD, ANKZF1,
SENP6, HIBADH, TNIP2, OPRL1, CHAC1, MLST8, FASTKD4, NCF1C, CASP3, EHD1, THAP3, TMEM120A, KREMEN2, CCNB1IP1, PIGU, WRAP73, MALSU1, ZDHHC14, ARFGAP1, ZBTB17, TNFRSF14, CD40, UQCC1, DTX1, SYVN1,
RASAL1, SH2B2, SPAG4, SOCS1, TUBA4B, CD70, SLC2A5, SPIB, PANK4, LOC100506571, NELFA, CIITA, MTA1, FADS3, MRPL10, RGS19, CD72, TBC1D2B, KAT2A, CLPP, SPRYD7, PSPH, PIGG, PWP2, LOC100507630,
SZRD1, TTLL3, RPL28, ZFAND1, MATN4, OGFR, WNT10A, NCOR2, LMNB2, CAPN9, DEPDC5, MTO1, MAP2K2, UNC119, CNOT3, TRAF2, FGF16, ACTMAP, DEAF1, VDAC2, MRPS5, TXNL4A, MFN1, TNIP1, SLC67A1-AS,
PPM1K, DDX49, POLD2, SREBF2, ANAPC2, PLAAT2, BTN2A2, MRPS34, INTS11, PRKCSH, EPB41L4A-AS1, SNHG32, NHERF4, RPL36, TENT4A, SNAPC2, XAB2, RFXANK, PHGDH, EIF3F, ATP5F1D, FGR, ZMIZ2, CDK10, SEPTIN9,
YEATS2, WDR11, TPCN1, NFYC, WDR4, TMEM161A, SIN3B, ELAC2, ZNF768, HTT, DDX54, PYCR3, CSNK1E, SPG21, RPS2, AAMP, EML2, DOT1L, RUVBL1, NAP1L1, CSK, MYBPH, SYNGR2, SLC25A6, WDR18,
SLC9A3, BTBD18, MRPS16, ARFGEF2, WASF2, CC2D1A, RCC1L, HLA-DQA1, SRM, DNMT1, TRMU, ACD, PRMT1, DVL1, CARS1, PCGF3, MRPL12, ITGAE, FRMD1, CD27, INO80B, PFDN4, ZNF593, CDC123, C3orf52,
HMG20A, PCNX4, ARL2, RPS28, PPIF, MIER2, RPS21, PSORS1C2, XPNPEP3, POU3F4, HOXA3, NDUFV1, ADRB3, MPIG6B, TBC1D17, ENTREP3, TBC1D22A, TRPV1, CCT7, ZNF277, B3GALT1, ELOVL5, TPSG1, SWAP70, DNAAF2,
RIPK2, SYMPK, DFFA, XPOT, SMARCA4, DELEC1, CD79A, OR2B2, DTX3, PYCR1, TCF3, CD79B, NAP1L4, ADPRH, B4GALNT1, TCTN1, GAK, PHAF1, MRPL11, CLDN16, TMLHE, RPL8, SDHB, CEND1, TFEB,
VAC14, LINC01587, KCNH1, ACIN1, TOMM34, KIFC2, PIEZO1, MID1IP1, USP45, KRT32, MC3R, PMPCA, LARS2, CARM1, NELFCD, NDUFS6, RNF126, AARS1, CACNA1C, HCG4B, GRIK3, LONRF3, TAF1D, RMDN1, MGC4859,
EIF2A, GPN2, FAM50A, OR2F2, EGOT, FUT5, DARS1, TAS2R13, GJC1, HIVEP3, PPP1R14B, PFDN2, IFI30, NTN1, POLR2E, DNAJC11, OR2J2, ACKR3, POU5F1P4, OSBPL10, FOXB1, MBTPS2, OR11A1, GLRA1, A4GNT,
P2RX2, WDR33, BUD31, KRTAP2-4, PREX2, HOXC4, DRG2, CAPN15, TOMM20, APBA3, GABRA3, IFNAR1, HERC2P3, SPAG7, LOC220077, IQCH, PTPN14, BIRC7, LUC7L, PCDHA3, ENTPD2, UNC5C, SUGP2, ALG13, ATP13A1,
TECTA, CDKN2A, NEUROG3, TLX1, TLN1, GUCY1B2, FHOD1, NOB1, GRHPR, CTAGE1, XCR1, HS6ST1, FCER2, TNNI3K, FKRP, FAM174C, HIGD2A, PIF1, TUBA8, GGCT, CDKL5, TUBBP5, RCC1, KRT84, ASMTL-AS1,
SCNN1D, TSR3, TTC22, PCDHA5, PLA2G2E, LOC100130741, PRDM15, FOXD3, INSRR, FOXN1, WNT3, WNT1, LMX1B, KRT37, KRT36, OR2C1, FAM76A, POU4F2, INSL6, NMBR, KRT33B, THRB, CDH20, MOS, PDCD1LG2,
CRYBA4, AICDA, TAAR3P, ABCB8, HMCES, FOXE3, PCDHGA1, IL36R, ABL2, BAIAP2L2, H4C4, H4C13, NPBWR2, TMEM69, CACNA2D1, GRK1, KLHL1, GRTP1, RGS13, OR10J1, RFX1, KRT9, RPA4, LMTK2, OMP,
RORB, ZKSCAN8, ZNF672, MECR, SEMA7A, TNFRSF10D, TICAM1, KCNH4, PLEKHH3, AKAP8L, ADRA1B, SSX7, OPN1SW, KIAA1654, ASCL2, PITX1, CD37, G6PC2, TRAF1, TRAF4, ST8SIA2, CCDC82, DGKQ, HIC1, TNFSF9,
CHRNB3, PRDM16, TAS2R16, NT5M, DSCR4, CRYGA, SHH, KIF25, ZBTB32, OR6A2, OR7A17, VARS1, PLAG1, HAS1, SUSD3, H2BC17, OR12D3, ARSB, TAS2R8, NUDT8, EPHX3, FAM90A1, FN3K, SLC25A42, BLK,
PPY2P, HYAL3, SOX18, TNNI1, MIIP, PCDHB1, CYP2E1, MC4R, BTN1A1, RXFP3, USP29, ECSIT, SLC5A4, SLC6A7, SLC6A5, INHBE, IFNA5, HRH4, GJA5, TAS2R7, TAS2R3, P2RY4, GUCA1B, DNMT3A, E2F5,
PCDHGA10, IL36G, TXLNG, MTNR1B, MTNR1A, CLDN6, SNX29, CYP2F1, GHSR, PRRG2, KCNG2, TOP3B, DTX2, GUCY1A2, GLP2R, OBP2A, LTA, DOK3, TREX2, CATSPERB, ALX1, ALX4, GPR39, GPR31, GPR32,
IFNA10, IFNA16, MCHR1, PPBPP2, PCDHGA9, LHX5, MRPL2, POM121L2, MKS1, CDKL2, SIX5, PRMT3, MLNR, GRIP1, POU3F3, EPHA1, TBC1D19, SRRM1, CLXN, OPRK1, SCN8A, FPR3, GPR68, MMP27, RAB33A,
ORAI2, PEX5L, PCDHA6, FAM124B, PRICKLE3, PHKA1, CYP2D6, KRT19P2, KIAA1614, LRFN3, ATOH1, H3C11, ACKR5, FOXC2, CCDC40, PRKCG, HMGA1, SLC66A3, RPUSD3, LOC155060, INPPL1, WDR77, OCM2, OR2J3, FASTKD1,
SARS2, BET1L, ESR2, RPL17, SERBP1, CHRNA2, SNRPA, TRHR, EXOSC7, PHKG1, LOC100130331, VWA7, NKX2-8, ADRA2B, NRTN, KDM2B, PTPN23, RPUSD1, SESN2, CDKN2A-AS1, ZNF446, OXA1L, RDH16, ASCL3, TANK,
MATN1, PHB2, LONP1, SLC9A1, ZNF215, SCGB1D1, TGFBR1, HIP1R, TFF2, MAFK, NPY4R, C1orf159, ICOSLG, ABCC9, CD19, HAVCR1, SNAPC4, PGLS, UBA2, CCNC, H2AC4, KHDC1L, GCSAM, CDX4, GPR19,
PVT1, INPP5E, IDH3B, MED22, MBL1P, FAM215A, KCND1, PAM16, PPAN, MYG1, LENG8, PCDHGC3, GRIA4, SLC9A7, VSX1, LGTN, NELFB, GUCY2F, HGS, KRT85, SSNA1, FOXK2, EWSR1, SLC3A2, CCL1,
NSUN7, CLNS1A, INSL5, EIF3B, RPL23AP53, RPL13, C1QBP, KCNK15, MC5R, ALDH5A1, TKT, NDUFAF4, LENEP, CCZ1B, FSCN2, ZBTB7C, MPST, PGR, MRPL34, PLEK, LRRC61, RNGTT, RPS16, MAD2L2, CD80,
DSPP, MRTFA, SFT2D1, FGF17, TREH, RPS18, BIRC3, CRHR2, NAT9, METTL2B, SCN11A, INTS14, BCL2L10, TSPAN14, RBM38, PRELID3B, CHRNA6, MTIF2, ATF7, RAB40C, GADD45GIP1, DRD2, ERCC4, ZNF576, KCNA1,
STRAP, CENPV, KCNK2, TTI1, FLJ20712, UCP1, PLA2G6, GSC2, H3C3, TRAF7, SCNN1G, LOC100129648, S100G, ACSS3, LAT2, PI15, FAM162A, GBX2, CHRNA10, SLC30A10, HLA-DQB1, BRD9, EEF2, MRPS30, OPRD1,
LIMK1, OSBPL7, MTFR1, EYA3, POLD1, NDUFB5, TAS2R4, ACADM, KCNK13, GSS, GRIN2D, PRPSAP2, RPS15, ANKRD27, FOXI1, NFATC4, IFNA21, CLPX, HDHD5, PELI1, TRPC6, ASB2, XPC, XPO5, PTDSS1,
URM1, RBMY2FP, SLC4A5, TRBV10-2, AVPR1A, RTCA, AIP, AFF2, CHM, F2RL3, IL25, LFNG, POLR3G, HLA-DRB6, GLO1, DGKD, MYBBP1A, ARL6IP4, GDNF, FNBP1, PGAP2, SAFB2, CAPZB, DUSP5, SIRT6,
OR7C1, TIMM13, FKBP4, RRAGB, TLX2, RFX5, SACK1E, COQ5, SEMA4B, MRPL23, SHOX, RGS10, MUC19, CRACDL, IL22, ASAP1-IT1, MELTF, RRS1, VAPB, NOAZFP, TRAP1, SLC22A13, H4C2, TUBAL3, METTL17,
GTPBP1, IL3, LINC01558, ACAP1, PRPF38B, NUDT7, FAM193B, GRID2, CABP5, TLE6, PTGER1, NR1I3, ZNF8, AKT2, KPLCE, PIK3CD, TAPBP, ZNF10, NCAM2, PTCH2, NPY6RP, CDK11A, RP9, CRYBA1, NOX3,
ULBP2, ZNF571, SCTR, KCNC3, MIF, MIF4GD, GABRA4, RALA, FSHR, LDAF1, FBXO22, PEX14, CA5A, ULBP1, BDKRB1, PTH2R, DGKG, AGRP, PCGF5, POU5F1P3, FCGR1A, PGP, ST6GALNAC4, ARHGEF7, SLC30A4,
NUP42, FFAR3, GJA3, QPRT, EBI3, H3C1, RAD51D, S1PR2, ITIH4, GJB5, LRRC3, CTF1, PHOX2B, SLC17A1, SLC17A3, HOXB13, ALOX12B, GPR143, DLX5, SYNGR4, CRYBA2, MAT1A, DKFZP434C153, GPRIN2, KXD1,
NMRAL1, CXCR5, CRYBB3, DLL3, DKK4, DUSP21, AJAP1, FZD8, H3C7, NOS3, H3-4, TGM4, SSX5, GPR173, PGGHG, HOXB8, TTTY15, IKZF3, LUZP4, TAS2R14, KCNE5, B3GALT5, GUCY2D, WRNIP1, OR12D2,
GPR20, KDM6B, DET1, TEC, UPB1, PCDHB6, OR1A1, ADA, NPPC, GPR52, CDH7, SOX1, PIGL, SMPDL3B, PCDHB11, REXO4, OR7C2, ANXA13, HCN4, LRIT1, DNASE2B, SLC45A2, GHRHR, CHEK2, IL1R2,
PRG3, OR10C1, NTHL1, PROZ, KIR2DL4, IFNA14, CDK18, PKDREJ, PTGES2, PRRG3, FGF18, NDST4, SLC7A2, CBS, ERN1, HAND2-AS1, NAT8B, SLC7A10, IKZF2, PITPNM3, FCRLA, LINC00574, HOXA7, CRHR1, IL9,
CD207, KCNAB3, EIF4H, FGF8, LSAMP, BMP8B, CENPM, FGF3, NDUFS8, THAP4, SCN4A, RAD50, UBXN1, KISS1, HNRNPUL1, DCUN1D2, WDR54, FASLG, RPS2P45, IPO7, FGFR4, CYTH3, TLR10, IBTK, GSN-AS1,
ZCCHC4, ATG101, UMOD, DCC, CAMK1D, GPLD1, TAAR2, DGCR6L, ZNF557, DRD3, GHRH, REC8, CCDC81, TRPA1, SERHL2, TRPC2, DMTF1, RNF216, GPRC5D, SPPL2B, ASMTL, RAVER2, PDE3A, IGLV6-57, CADM4,
RRP7A, BARX2, SDHA, DNAJA3, ZNF702P, LPAL2, IFNA2, EIF4A3, FAM234A, ATPAF2, SAP30, CABP2, MRPS33, OR3A2, GARS1, HTR1F, NTNG1, CD74, BOP1, SPMAP2, GALNT2, PPIEL, BCL6, CMA1, PRKCE,
USF2, NSUN5, DNAAF5, TAF6, PTPRJ, SGTA, CNTLN, H4C1, ME2, MTERF3, SPINT3, ROMO1, METTL3, SEC14L3, CSN3, PDCD2, IL12A, RPS19, DHPS, ASNS, CCR8, KIAA0087, HLA-DPB1, BAZ2A, RBCK1,
JMJD6, NXPE4, SLC25A1, PYY, DHODH, KRTAP5-8, WDR41, SLC7A11, UBE2C, COL19A1, RBM12B-AS1, KAZALD1, DAZAP1, TTF2, ZNF41, IGF2-AS, RIC3, PTPRS, PDX1, SEMG1, PSPN, PRCC, SLC39A9, SLC29A2, RAB30,
CDK6, TTTY2, TNFRSF11A, TPGS2, GPR75, ADNP, SREBF1, ZNF250, HMG20B, OGDH, DPY19L1P1, IL11, ZNF137P, ALPI, NHP2, TAF6L, NSUN5P1, SSTR1, NECTIN1, IRF7, GJA9, VOPP1, ANGPT4, LETMD1, HTR1D,
BMP2K, C5AR2, CYC1, PRDM2, GPT, IRF3, PLCG2, RTL10, MAGEC1, ZNF778, AVPR2, UTP20, ZMYM3, BFSP2, CDKN2B, USP21, H4C5, NUDT18, COLEC10, SP4, LYPLA1, DNAJC1, MMP12, CAMTA1, TRIP11,
SKIC3, KCNQ4, CHERP, GRN, SLC18A3, SHANK1, RABAC1, YTHDF2, COX10, NOPCHAP1, BNIP1, OR7E37P, OR10H2, NEU3, U2AF2, CALML5, RNF187, TLX3, NIPSNAP1, TBX4, PSG3, CHRNB4, EIF2S2, SLCO5A1, CCL24,
IKZF4, LBX1, SLC33A2, SMAD5-AS1, KRT33A, ARNT, NDUFS7, EBPL, PPP5C, CUL7, POMC, GAS8-AS1, NSD3, MCOLN3, LSM4, THAP11, VPS13D, ICA1, VAX2, SLC35A2, PAX9, MZT2B, PTPN21, APRT, KCNA10,
GRIN2B, SLC49A3, OSM, PNISR, NPFF, IRAG2, DOCK6, ASIP, OR3A3, KCNC4, TRIO, BMP8A, APOBEC3G, IFNA17, MOCOS, ADM2, PCDHB3, MYO9B, TCL6, ABO, GEMIN7, ATP5MC2, FGF20, POU4F3, OGFOD2,
TPD52, SSBP1, STRN4, CABIN1, CBARP, SSB, IMP4, UBR5, CHI3L2, H2AC18, PAX4, IL12RB1, KLHL35, C22orf46P, DUSP12, TCEA1, NSUN5P2, PPY, SRRM2, CD47, CROCCP3, GPER1, YWHAH-AS1, PRMT7, PPP1R37,
WDCP, MTHFD2, IL17B, GLRA2, RAD23B, KCNK12, SPIN2A, CLASRP, PHC3, GAGE1, ZNF695, CLDN11, LPAR3, CHAT, GPATCH2L, PLCXD1, GAST, VIPR2, IFNGR2, DCPS, CACNG1, SFI1, NPHP4, NPM3, WNT16,
HSPA4, NADK, CCDC106, ZNF335, MRPS12, HS3ST3B1, AMHR2, ZNF391, DEFA6, BEST2, ZNF141, CRYBB1, XRCC3, MAZ, DPF3, SCN5A, HOXC5, CTAGE11P, NPAP1, TAAR5, PALD1, DNAH9, ZNF771, PSMD3, SLC22A6,
GCHFR, TNFRSF4, KGD4, GUCY2C, KCNIP1, VCPIP1, PAX3, PAWR, CD38, AMH, CHRNA9, AMFR, PLEKHF2, GPR15, RHCG, GABRQ, PCDHA10, LIMD2, VENTX, LORICRIN, TRIT1, SHBG, CBLC, AOC2, SPRING1,
SLC34A1, MTMR10, CERS4, IRX5, SAG, HLA-DQB2, TRAIP, C8G, PPP1R14D, RRH, HTR1A, HCRT, CRNN, GP9, ATP6V0A4, ZP2, TRIM25, NTSR1, INCENP, STARD5, APOL5, NOS2, MXD1, CLCNKB, DDX51,
VPREB3, AFP, TEDC2, RBP3, ABCA4, KIR3DS1, COLQ, ACTR8, URB1, CLEC5A, CR2, DNASE1, SPP2, IGF2BP3, REN, TRAV8-3, OR2S2, DNASE1L2, MAGEA1, SLC6A9, ISOC2, FNTB, MRPL4, ZIC3, S1PR5,
RSPH14, SLAMF1, CCR9, ATP4A, TRABD, FAM30A, FMO3, ZNF221, AANAT, LYPD1, LIPC, MAGEA10, ACTN3, KIR3DL3, DEFB126, GPR176, FRS2, ZNF770, GPR25, BCL2L1, HPX, H3C8, KRT34, TMEM39B, EN1,
MRPL48, DRAP1, NME4, MAGEC2, SLITRK2, NKAIN1, KLF15, ZFP64, FLT3, HHIPL2, BTNL2, MKRN2, AMACR, EXOSC5, TSEN2, TRIM66, CA7, EIF3E, EML3, TXNL1, CTDNEP1, PAGE1, MUC2, SRSF9, SLC25A32,
TWF2, SDS, ZNF671, HOXA1, CLBA1, H3C2, URB2, SNX2, RAPSN, RPS17, LIM2, DDIT4, UCN, SLC9A5, LY6G6D, MOGAT2, TRIM15, CLCN7, NGB, PCIF1, LAG3, TAF10, STAU1, SOX14, PRO2012,
ACADVL, ABCC1, UPK3A, RB1, FAM216A, PSAT1, DBH, ANXA10, NPY2R, HEYL, BMP15, TYRP1, TMEM242, UNC93A, TH, EMC6, PQBP1, RAC2, PRY, TRIM31, PAX2, GNG7, UBE2S, TMEM94, PPA1,
EDN2, HTR7, WARS1, CRYAA, NTRK1, SCRIB, ADCYAP1R1, FAM86C1P, PMPCB, TRPC7, TSEN34, TOX, TMEM243, UQCR11, CHRNA5, HMGXB3, CHRNA4, CASR, ZKSCAN5, LOC441204, TBCA, HNF1A, IRF1, SNX11, WARS2,
SLC1A5, KLK5, TP73, KLHL11, IFNG, DDRGK1, RUNX2, MIEN1, PRR14L, LY6G6E, RHOG, ACOX3, ZNF79, INSL4, RPS5, FKBP11, TGM1, P4HA1, BMP3, ZNF682, RPL23AP32, CYP27B1, PLAAT4, QSER1, IL20RA,
ESRRA, RPL5, NRDE2, RPL3L, GPR63, ZIC4, TAF9B, CHRNA1, MRPS25, CEP72, ARSF, ZNF239, GSTT4, ZNF549, RTEL1, STRN, YARS1, ATG10, FLJ13224, GNL3, DRICH1, MAPK8IP1, RASGRF1, CAB39L, PHTF2,
NOP14-AS1, HSD17B1, N4BP2L2-IT2, MZT2A, CTAG2, YARS2, MED24, ALOX5AP, SRY, PNKP, HOXD3, LALBA, CHRNB1, BMP10, IL24, NECAB3, P2RX3, DDX11, DENND3, MAGEA8, KCNA2, TLL2, RPL13P5, ST8SIA5, HAMP,
CFHR5, LRCH1, PHB1, USE1, PAX5, ZNF267, STX16, TRMT11, DDX41, SLC25A5, C1orf50, INSIG1, APPL1, COQ3, ATP6V0A2, EIF1AY, BRI3BP, CHIA, IFNA4, BRF1, PLK1, NDUFB7, SOX3, SLC5A3, MRPS27,
OR7E24, P2RX6, OLR1, SLURP1, CDH16, CD48, EFNA2, RAB35, PSG2, UGT2B15, PKIG, FAM204A, KLF8, MARS1, SLC35C1, CERNA1, BCKDK, RECQL5, UBE2J1, ADAMTS12, SLC6A3, EPPK1, RBPJL, PKD2L1, GADD45B,
TAF7L, AMBP, ICAM2, MUSK, NBN, RHBG, DUX4L8, MBD3, H3C10, HOXD10, DECR2, MYCNOS, AK4, PLEKHA8P1, HNF4A, UCP2, TRBC2, CXCR6, LECT2, LCT, LRRC15, UTF1, AHCY, PNLIPRP1, HOOK2,
GTPBP4, JAGN1, CASP2, ZFP69B, DDX3Y, GNAT1, SMYD5, AATF, HIPK3, OR2W1, ZDHHC24, MARCKSL1, DCSTAMP, MAGEA12, AQP2, LSM7, SNTG2, CNGA3, SECISBP2, NXF2, GATAD2B, TRPV2, GATD3, KIR2DS3, KRT76,
SHMT2, CXCR1, KYAT1, SLC17A4, GPR17, SOX11, CDCA7L, RBM34, MC2R, COL11A1, TNN, PPP2R5C, SLC8A1, GNL3L, FFAR2, SLC19A3, KRT2
